# tau-proteins

Organism: Homo sapiens
Source: Harmonizome dataset Phosphosite Textmining Biological Term Annotations
Set type: biological term
Association: protein-biological term associations by occurrence of biological term in abstracts of publications describing phosphosite on protein
Measurement: association by text-mining

Genes (32):
AKT1, APOE, APP, BCL2L12, CDK5, CPLX2, CREB1, DAB1, DPYSL2, DPYSL3, EIF2B5, GSK3A, GSK3B, MAP2, MAPK1, MAPK14, MAPK3, MAPK8, MAPKAPK2, MAPT, MARK1, MARK2, PIN1, PPP2CA, PTK2,
PXN, RCAN1, SGK1, SPAG5, SRC, SRSF1, YWHAZ
